# L-asparagine catabolic process

Organism: Xenopus laevis
Source: Gene Ontology annotations
Aspect: biological process
Evidence codes: ISS sequence or structural similarity

The chemical reactions and pathways resulting in the breakdown of L-asparagine.

Genes annotated directly (1):
- asrgl1.L (asparaginase like 1 L homeolog): acts upstream of or within, ISS

Identifier: GO:0006530
Synonyms: asparagine breakdown; asparagine catabolism; asparagine degradation
Parent terms: is a amino acid catabolic process; is a proteinogenic amino acid catabolic process
